supravalvar pulmonary trunk stenosis
Mus musculus, Mouse Genome Informatics, Mammalian Phenotype annotations of single-gene genotypes

diffuse constriction or narrowing of the pulmonary trunk distal to the pulmonary valve

Identifier: MP:0010459
Parent terms: is a abnormal pulmonary trunk morphology; is a artery stenosis

Genes whose perturbation gives this phenotype (2):
- Psen1 (presenilin 1): Psen1<tm1Shs>/Psen1<tm1Shs> PMID:15254914
- Zfpm2 (zinc finger protein, multitype 2): Zfpm2<tm1Sho>/Zfpm2<tm1Sho> PMID:10892744
